# folic acid-containing compound metabolic process

Organism: Escherichia coli K-12
Source: Gene Ontology annotations
Aspect: biological process
Evidence codes: IEA electronic annotation

The chemical reactions and pathways involving a folic acid-containing compound, i.e. any of a group of heterocyclic compounds based on the pteroic acid skeleton conjugated with one or more L-glutamic acid or L-glutamate units.

Genes annotated directly (2):
- folB (dihydroneopterin aldolase): involved in, IEA
- folX (dihydroneopterin triphosphate 2'-epimerase): involved in, IEA

Further genes annotated to more specific terms (19):
- abgA (p-aminobenzoyl-glutamate hydrolase subunit A)
- abgB (p-aminobenzoyl-glutamate hydrolase subunit B)
- fau (5-formyltetrahydrofolate cyclo-ligase)
- folA (dihydrofolate reductase)
- folC (bifunctional folylpolyglutamate synthetase/dihydrofolate synthetase)
- folD (bifunctional methylenetetrahydrofolate dehydrogenase/methenyltetrahydrofolate cyclohydrolase)
- folE (GTP cyclohydrolase 1)
- folK (2-amino-4-hydroxy-6-hydroxymethyldihydropteridine diphosphokinase)
- folM (dihydromonapterin reductase)
- folP (dihydropteroate synthase)
- glyA (serine hydroxymethyltransferase)
- metE (cobalamin-independent homocysteine transmethylase)
- metF (5,10-methylenetetrahydrofolate reductase)
- metH (cobalamin-dependent methionine synthase)
- nudB (dihydroneopterin triphosphate diphosphatase)
- pabA (aminodeoxychorismate synthase subunit 2)
- pabB (aminodeoxychorismate synthase subunit 1)
- pabC (aminodeoxychorismate lyase)
- purU (formyltetrahydrofolate deformylase)

Identifier: GO:0006760
Synonyms: folate and derivative metabolic process; folate and derivative metabolism; folate-containing compound metabolic process; folate-containing compound metabolism; folic acid and derivative metabolic process; folic acid and derivative metabolism
Parent terms: is a modified amino acid metabolic process; is a pteridine-containing compound metabolic process
Child terms with annotated genes: folic acid-containing compound biosynthetic process (17); folic acid-containing compound catabolic process (2); dihydrofolate metabolic process (2); tetrahydrofolate metabolic process (18); folic acid metabolic process (10); tetrahydrofolylpolyglutamate metabolic process (1)
